Organism: Xenopus tropicalis
Source: Gene Ontology annotations
Aspect: biological process
Evidence codes: IBA biological aspect of ancestor; IEA electronic annotation; ISS sequence or structural similarity

Genes annotated directly (5):
- foxo1 (forkhead box O1): acts upstream of or within, ISS PMID:22510882
- gcg (glucagon): involved in, IBA
- gckr (glucokinase regulator): involved in, IBA
- hkdc1l (hexokinase domain containing 1 like): acts upstream of or within, IEA
- LOC100493823: involved in, IBA

Genes annotated directly: acts upstream of or within, IEA | involved in, IBA (5):
hk1, hkdc1, LOC100492955, hk3, gck

Further genes annotated to more specific terms (9):
cyp7a1, igf1r, pck1, pck2, ptprn, ptprn2, selenot, slc39a14, usf1

GO term: intracellular glucose homeostasis
A homeostatic process involved in the maintenance of a steady state level of glucose within a cell.
Identifier: GO:0001678
Synonyms: cell glucose homeostasis; cellular glucose homeostasis
Parent terms: is a glucose homeostasis; is a intracellular chemical homeostasis
Child terms with annotated genes: cellular response to glucose stimulus (9)
